GO term: glutamyl-tRNA aminoacylation
Species: Candida dubliniensis CD36
Database: Gene Ontology annotations
Description: The process of coupling glutamate to glutamyl-tRNA, catalyzed by glutamyl-tRNA synthetase. The glutamyl-tRNA synthetase is a class-I synthetase. The activated amino acid is transferred to the 2'-OH group of a glutamic acid-accetping tRNA. The 2'-O-aminoacyl-tRNA will ultimately migrate to the 3' position via transesterification.
Identifier: GO:0006424
Parent terms: is a tRNA aminoacylation for protein translation
Aspect: biological process
Evidence codes: IEA electronic annotation

Genes annotated directly (1):
- CD36_28230 (glutamate--tRNA ligase): acts upstream of or within, IEA
